histone H3K14 acetyltransferase activity (GO:0036408)
Mus musculus, miEAA, GO Annotations indirect mature

microRNAs (8):
mmu-miR-124-3p mmu-miR-190a-5p mmu-miR-223-3p mmu-miR-340-5p mmu-miR-344d-3p mmu-miR-344e-3p mmu-miR-410-3p mmu-miR-425-5p
